Organism: Homo sapiens
Source: DSigDB
Evidence: kinase inhibitor profiling, Roche panel

Targets (1):
- PRKX (protein kinase cAMP-dependent X-linked catalytic subunit): Ki 6.30957 nM

Compound: Kinome_2554
